PH domain binding
Homo sapiens, Gene Ontology annotations

Binding to a PH domain (pleckstrin homology) of a protein, a domain of about 100 residues that occurs in a wide range of proteins involved in intracellular signaling or as constituents of the cytoskeleton.

Identifier: GO:0042731
Parent terms: is a protein domain specific binding
Aspect: molecular function
Evidence codes: IDA direct assay; IEA electronic annotation; IPI physical interaction

Genes annotated directly (4):
- EPHA4 (EPH receptor A4): enables, IPI with ARHGEF15 PMID:12775584
- INPP5A (inositol polyphosphate-5-phosphatase A): enables, IPI with PLEK PMID:8999861
- LSM4 (LSM4 homolog, U6 small nuclear RNA and mRNA degradation associated): enables, IDA (has input UniProtKB:P35521) PMID:15905169
- SESN2 (sestrin 2): enables, IPI with AKT1 (has input AKT1) PMID:31915252; IEA

Genes annotated directly: enables, IEA (4):
- EPB41L2 (erythrocyte membrane protein band 4.1 like 2)
- LONP1 (lon peptidase 1, mitochondrial)
- NUCLEOLIN (nucleolin multifunctional protein)
- ZNF592 (zinc finger protein 592)
